# Gastrodenol

Organism: Homo sapiens
Source: DSigDB
Evidence: text mining of abstracts

Genes named with it (1):
- ATP4A (ATPase H+/K+ transporting subunit alpha): PMID 20931423, 21512411, 22114887, 24521887, 24732197, 23072648
